# Central nervous system neuroblastoma

Organism: Homo sapiens
Source: Harmonizome dataset DISEASES Text-mining Gene-Disease Association Evidence Scores 2025
Set type: disease
Association: gene-disease associations from automated text-mining of biomedical literature
Measurement: association by text-mining

Genes (105):
FOXR2, MN1, BEND2, OLIG2, LEUTX, EZHIP, PATZ1, MYCN, FOXR1, SMARCB1, TTYH1, H3-3A, NUTM1, SYP, PCP4L1, SHH, CNPY1, RELA, EWSR1, LIN28A, MYBL1, CXXC5, DICER1, ELL3, CD276,
YAP1, NXNL2, ATRX, SPHKAP, ARHGAP36, CEP83, DUX4, KIAA1549, BCOR, KBTBD4, IDH1, JMJD1C, GFAP, SOX10, MYO3A, TYR, H3C2, ANKRD55, HES3, SMARCA4, IGSF1, DNAH1, CARD6, SKAP2, USP51,
TERT, MAMLD1, H3-3B, BRAF, ZNF329, SHC4, MYC, BCORL1, GPC2, MYB, NELL2, PLAGL2, CDKN2A, SHISA8, CD99, TAS2R1, CD99L2, SIRAL1, CCNB3, PRDM6, RBFOX3, GNAT1, NPS, QKI, OTX2,
PLK4, WWC1, ETV4, TREML2, EN2, GPATCH2, TP53, GPA33, CIC, BRD4, SUFU, H3C3, LHX6, NF1, TM7SF3, SLC6A13, MAGEH1, PLAGL1, TMUB2, MAGED2, VGLL2, ALK, ALDH1L1, NUTM2A, GLI2,
GABRA5, PHOX2B, L1CAM, CDK4, H3C14
